Organism: Homo sapiens
Source: Probes & Drugs

Targets (6):
- AMPC: biochemical pActivity 5.85
- LMNA (lamin A/C): biochemical pActivity 4.45
- HTT (huntingtin): biochemical pActivity 6.25
- RORC (RAR related orphan receptor C): biochemical pActivity 5.22
- GLI1 (GLI family zinc finger 1): biochemical pActivity 5.21
- TSHR (thyroid stimulating hormone receptor): biochemical pActivity 4.6

Compound: PD228007
